Negative regulators of activin signaling pathway (ACT-N)
Drosophila melanogaster, FlyBase signaling pathways

Identifier: FBgg0001091
Parent terms: subgroup of Activin signaling pathway (ACT-SMAD2)

Members (2):
- Fs (Follistatin)
- mir-252 (mir-252 stem loop)
